Organism: Caenorhabditis elegans
Source: WormEnrichr library GO Biological Process 2018
Set type: genes annotated to a Gene Ontology biological process

Genes (10):
- cnd-1 (Neurogenic differentiation factor 1)
- fln-1 (Calponin-homology (CH) domain-containing protein;FiLamiN (actin binding protein) homolog)
- ina-1 (Integrin alpha ina-1)
- lin-11 (Protein lin-11)
- mab-20 (Semaphorin-2A)
- mup-2 (Troponin T)
- plx-2 (Plexin-2)
- spon-1 (Spondin-1)
- ten-1 (EGF-like domain-containing protein;Teneurin-1;Tox-GHH domain-containing protein)
- unc-76 (MitMem_reg domain-containing protein;UNC-76)

Set: neuron projection fasciculation (GO:0106030)
